# signal clustering

Organism: Rattus norvegicus
Source: Gene Ontology annotations
Aspect: biological process
Evidence codes: IEA electronic annotation; IMP mutant phenotype; ISO sequence orthology; ISS sequence or structural similarity

Grouping of multiple copies of a signal at a cellular location. May promote receptor clustering and alter the signal transduction response.

Genes annotated directly (1):
- Sema5a (semaphorin 5A): involved in, IMP PMID:15603739; ISS; IEA; ISO

Identifier: GO:1990256
Parent terms: is a regulation of signal transduction
